abnormal renal tubule epithelial cell primary cilium morphology
Mus musculus, Mouse Genome Informatics, Mammalian Phenotype annotations of single-gene genotypes

any structural anomaly of the single non-motile cilium of a renal tubule epithelial cell that projects into the luminal space of the tubules where it is thought to act as a flow sensor

Identifier: MP:0011066
Synonyms: abnormal kidney tubule epithelial cell primary cilium morphology; abnormal renal tubule epithelial cell primary cilia morphology
Parent terms: is a abnormal renal tubule epithelium morphology; is a abnormal kidney epithelial cell primary cilium morphology

Genes whose perturbation gives this phenotype (16):
- Ift88 (intraflagellar transport 88): Ift88<Tg737Rpw>/Ift88<Tg737Rpw> PMID:11062270
- Wwtr1 (WW domain containing transcription regulator 1): Wwtr1<tm1Whun>/Wwtr1<tm1Whun> PMID:17251353
- Tmem67 (transmembrane protein 67): Tmem67<tm1Dgen>/Tmem67<tm1Dgen> PMID:21725307
- Nek9 (NIMA (never in mitosis gene a)-related expressed kinase 9): Nek9<em1Nmz>/Nek9<em1Nmz> PMID:34078910
- Cc2d2a (coiled-coil and C2 domain containing 2A): Cc2d2a<tm1Asw>/Cc2d2a<tm1Asw> PMID:24947469
- Pkhd1 (polycystic kidney and hepatic disease 1): Pkhd1<tm1Gwu>/Pkhd1<tm1Gwu> PMID:18235088
- Mks1 (MKS transition zone complex subunit 1): Mks1<tm1a(EUCOMM)Wtsi>/Mks1<tm1a(EUCOMM)Wtsi> PMID:23454480
- Glis3 (GLIS family zinc finger 3): Glis3<tm1Amj>/Glis3<tm1Amj> PMID:19273592
- Cep290 (centrosomal protein 290): Cep290<Gt(CC0582)Wtsi>/Cep290<Gt(CC0582)Wtsi> PMID:24946806
- Arhgap35 (Rho GTPase activating protein 35): Arhgap35<m1Bchd>/Arhgap35<m1Bchd> PMID:26859289
- B9d1 (B9 protein domain 1): B9d1<tm1a(EUCOMM)Wtsi>/B9d1<tm1a(EUCOMM)Wtsi> PMID:21763481
- Bbs4 (Bardet-Biedl syndrome 4): Bbs4<tm1Vcs>/Bbs4<tm1Vcs> PMID:17519557
- Cplane1 (ciliogenesis and planar polarity effector 1): Cplane1<b2b012Clo>/Cplane1<b2b012Clo> PMID:25877302
- Nphp3 (nephronophthisis 3 (adolescent)): Nphp3<pcy>/Nphp3<tm1Cbe> PMID:18371931
- Inpp5e (inositol polyphosphate-5-phosphatase E): Inpp5e<tm1.2Ssch>/Inpp5e<tm1.2Ssch> PMID:19668215
- Alms1 (ALMS1, centrosome and basal body associated): Alms1<L2131X>/Alms1<L2131X> PMID:17206865
